Organism: Arabidopsis thaliana
Source: Plant Cistrome DAP-seq (O'Malley et al. 2016) (part 2 of 2)
Assay: DAP-seq on native, methylated leaf genomic DNA
Peaks: 18456
Target rule: peak summit from 1,000 bp upstream to 200 bp downstream of the gene start

Genes with a peak near their start, continued:
AT4G13220, AT4G13266, AT4G13330, AT4G13370, AT4G13445, AT4G13500, AT4G13550, AT4G13680, AT4G13720, AT4G13760, AT4G13790, AT4G13860, AT4G14145, AT4G14190, AT4G14260, AT4G14270, AT4G14280, AT4G14320, AT4G14370, AT4G14385, AT4G14390, AT4G14450, AT4G14480, AT4G14615, AT4G14695,
AT4G14746, AT4G14815, AT4G14819, AT4G15000, AT4G15050, AT4G15053, AT4G15070, AT4G15270, AT4G15420, AT4G15520, AT4G15563, AT4G15885, AT4G15890, AT4G15970, AT4G16080, AT4G16090, AT4G16141, AT4G16162, AT4G16180, AT4G16190, AT4G16195, AT4G16220, AT4G16260, AT4G16270, AT4G16330,
AT4G16355, AT4G16400, AT4G16410, AT4G16490, AT4G16560, AT4G16610, AT4G16630, AT4G16650, AT4G16680, AT4G16710, AT4G16748, AT4G16835, AT4G16840, AT4G16850, AT4G16960, AT4G17020, AT4G17180, AT4G17200, AT4G17250, AT4G17280, AT4G17565, AT4G17590, AT4G17610, AT4G17612, AT4G17660,
AT4G17690, AT4G17700, AT4G17720, AT4G17940, AT4G17990, AT4G17998, AT4G18000, AT4G18080, AT4G18205, AT4G18255, AT4G18280, AT4G18372, AT4G18375, AT4G18501, AT4G18540, AT4G18692, AT4G18900, AT4G19060, AT4G19220, AT4G19370, AT4G19470, AT4G19480, AT4G19570, AT4G19645, AT4G19865,
AT4G19900, AT4G19925, AT4G19970, AT4G20000, AT4G20006, AT4G20080, AT4G20100, AT4G20300, AT4G20390, AT4G20460, AT4G20470, AT4G20770, AT4G20920, AT4G20930, AT4G20970, AT4G21010, AT4G21020, AT4G21140, AT4G21213, AT4G21240, AT4G21720, AT4G21745, AT4G21890, AT4G22030, AT4G22305,
AT4G22310, AT4G22390, AT4G22400, AT4G22505, AT4G22580, AT4G22592, AT4G22620, AT4G22630, AT4G22635, AT4G22640, AT4G22650, AT4G22740, AT4G22754, AT4G22760, AT4G22840, AT4G22850, AT4G22940, AT4G22960, AT4G22980, AT4G23050, AT4G23271, AT4G23330, AT4G23460, AT4G23470, AT4G23510,
AT4G23515, AT4G23610, AT4G23720, AT4G23860, AT4G23870, AT4G23885, AT4G23915, AT4G23970, AT4G24090, AT4G24130, AT4G24160, AT4G24170, AT4G24290, AT4G24300, AT4G24310, AT4G24320, AT4G24410, AT4G24420, AT4G24480, AT4G24630, AT4G24710, AT4G24730, AT4G24780, AT4G24805, AT4G24970,
AT4G25030, AT4G25070, AT4G25160, AT4G25210, AT4G25290, AT4G25300, AT4G25370, AT4G25390, AT4G25435, AT4G25580, AT4G25670, AT4G25672, AT4G25740, AT4G25870, AT4G25890, AT4G25900, AT4G25920, AT4G26005, AT4G26120, AT4G26130, AT4G26290, AT4G26370, AT4G26375, AT4G26380, AT4G26480,
AT4G26795, AT4G26810, AT4G26830, AT4G26940, AT4G27050, AT4G27120, AT4G27220, AT4G27300, AT4G27340, AT4G27590, AT4G27620, AT4G27640, AT4G27657, AT4G27740, AT4G27745, AT4G27810, AT4G27840, AT4G27852, AT4G27980, AT4G28150, AT4G28160, AT4G28162, AT4G28170, AT4G28180, AT4G28260,
AT4G28330, AT4G28340, AT4G28350, AT4G28440, AT4G28450, AT4G28460, AT4G28703, AT4G28706, AT4G28940, AT4G29090, AT4G29260, AT4G29440, AT4G29548, AT4G29550, AT4G29560, AT4G29620, AT4G29770, AT4G29780, AT4G30020, AT4G30030, AT4G30060, AT4G30310, AT4G30640, AT4G30650, AT4G30790,
AT4G30845, AT4G30880, AT4G31000, AT4G31020, AT4G31150, AT4G31230, AT4G31260, AT4G31265, AT4G31280, AT4G31350, AT4G31460, AT4G31620, AT4G31760, AT4G31830, AT4G31875, AT4G31930, AT4G31960, AT4G31985, AT4G32000, AT4G32105, AT4G32140, AT4G32295, AT4G32340, AT4G32460, AT4G32630,
AT4G32680, AT4G32700, AT4G32750, AT4G32760, AT4G32870, AT4G32924, AT4G32960, AT4G32970, AT4G33060, AT4G33100, AT4G33160, AT4G33420, AT4G33480, AT4G33560, AT4G33565, AT4G33620, AT4G33625, AT4G33730, AT4G33740, AT4G33820, AT4G33830, AT4G33865, AT4G33890, AT4G33910, AT4G34150,
AT4G34180, AT4G34270, AT4G34280, AT4G34290, AT4G34310, AT4G34330, AT4G34332, AT4G34420, AT4G34480, AT4G34500, AT4G34550, AT4G34600, AT4G34880, AT4G35025, AT4G35070, AT4G35080, AT4G35130, AT4G35295, AT4G35380, AT4G35500, AT4G35589, AT4G35610, AT4G35670, AT4G35720, AT4G35733,
AT4G35785, AT4G35810, AT4G35837, AT4G35880, AT4G35985, AT4G35987, AT4G36120, AT4G36130, AT4G36140, AT4G36150, AT4G36190, AT4G36197, AT4G36210, AT4G36270, AT4G36390, AT4G36430, AT4G36500, AT4G36510, AT4G36520, AT4G36550, AT4G36660, AT4G36945, AT4G36960, AT4G36970, AT4G37100,
AT4G37180, AT4G37230, AT4G37280, AT4G37290, AT4G37480, AT4G37550, AT4G37685, AT4G37700, AT4G37710, AT4G37820, AT4G37895, AT4G37920, AT4G38140, AT4G38215, AT4G38350, AT4G38405, AT4G38410, AT4G38545, AT4G38550, AT4G38820, AT4G38860, AT4G39050, AT4G39110, AT4G39230, AT4G39270,
AT4G39280, AT4G39570, AT4G39580, AT4G39610, AT4G39615, AT4G39630, AT4G39795, AT4G39820, AT4G39830, AT4G39880, AT4G39900, AT4G39930, AT4G39952, AT4G39986, AT4G40040, AT4G40042, AT4G40065, AT4G40085, AT5G01130, AT5G01350, AT5G01380, AT5G01390, AT5G01542, AT5G01570, AT5G01610,
AT5G01670, AT5G01710, AT5G01712, AT5G01732, AT5G01760, AT5G01910, AT5G01970, AT5G01980, AT5G02050, AT5G02180, AT5G02420, AT5G02520, AT5G02550, AT5G02610, AT5G02615, AT5G02670, AT5G02680, AT5G02710, AT5G02740, AT5G02860, AT5G02870, AT5G02890, AT5G02960, AT5G02970, AT5G03010,
AT5G03120, AT5G03140, AT5G03320, AT5G03370, AT5G03380, AT5G03390, AT5G03495, AT5G03580, AT5G03590, AT5G03610, AT5G03837, AT5G03880, AT5G03900, AT5G03905, AT5G04000, AT5G04250, AT5G04270, AT5G04310, AT5G04320, AT5G04710, AT5G04730, AT5G04790, AT5G04810, AT5G04980, AT5G05010,
AT5G05050, AT5G05113, AT5G05120, AT5G05130, AT5G05190, AT5G05250, AT5G05300, AT5G05310, AT5G05360, AT5G05420, AT5G05430, AT5G05990, AT5G06125, AT5G06360, AT5G06450, AT5G06470, AT5G06480, AT5G06560, AT5G06580, AT5G06590, AT5G06660, AT5G06865, AT5G06930, AT5G06940, AT5G06990,
AT5G07040, AT5G07135, AT5G07140, AT5G07150, AT5G07315, AT5G07330, AT5G07360, AT5G07380, AT5G07410, AT5G07571, AT5G07600, AT5G07610, AT5G07625, AT5G07630, AT5G07770, AT5G07842, AT5G07910, AT5G07940, AT5G08180, AT5G08310, AT5G08350, AT5G08480, AT5G08510, AT5G08630, AT5G08650,
AT5G08660, AT5G08690, AT5G08770, AT5G09480, AT5G09620, AT5G09630, AT5G09700, AT5G09710, AT5G09976, AT5G10150, AT5G10400, AT5G10410, AT5G10455, AT5G10460, AT5G10605, AT5G10690, AT5G10695, AT5G10820, AT5G10830, AT5G10880, AT5G11000, AT5G11070, AT5G11090, AT5G11140, AT5G11250,
AT5G11290, AT5G11310, AT5G11340, AT5G11360, AT5G11370, AT5G11475, AT5G11480, AT5G11500, AT5G11560, AT5G11830, AT5G11910, AT5G11970, AT5G12060, AT5G12240, AT5G12300, AT5G12340, AT5G12420, AT5G12880, AT5G12920, AT5G12940, AT5G13140, AT5G13230, AT5G13370, AT5G13380, AT5G13590,
AT5G13600, AT5G13620, AT5G13845, AT5G13890, AT5G13940, AT5G13950, AT5G13970, AT5G14020, AT5G14030, AT5G14050, AT5G14130, AT5G14140, AT5G14210, AT5G14260, AT5G14410, AT5G14460, AT5G14480, AT5G14495, AT5G14520, AT5G14530, AT5G14700, AT5G14710, AT5G14720, AT5G14910, AT5G14980,
AT5G14990, AT5G15000, AT5G15030, AT5G15050, AT5G15254, AT5G15260, AT5G15265, AT5G15550, AT5G15620, AT5G15690, AT5G15740, AT5G15870, AT5G15880, AT5G16060, AT5G16140, AT5G16170, AT5G16285, AT5G16360, AT5G16375, AT5G16380, AT5G16680, AT5G16700, AT5G16870, AT5G16880, AT5G16940,
AT5G16950, AT5G16980, AT5G17000, AT5G17040, AT5G17100, AT5G17150, AT5G17165, AT5G17262, AT5G17460, AT5G17720, AT5G17760, AT5G17795, AT5G17960, AT5G17970, AT5G18160, AT5G18210, AT5G18250, AT5G18310, AT5G18370, AT5G18475, AT5G18500, AT5G18510, AT5G18630, AT5G18661, AT5G18740,
AT5G18760, AT5G18780, AT5G18980, AT5G19050, AT5G19130, AT5G19230, AT5G19240, AT5G19290, AT5G19300, AT5G19350, AT5G19390, AT5G19440, AT5G19473, AT5G19580, AT5G19670, AT5G19700, AT5G19830, AT5G19850, AT5G19860, AT5G19950, AT5G19960, AT5G20060, AT5G20181, AT5G20220, AT5G20310,
AT5G20390, AT5G20400, AT5G20550, AT5G20736, AT5G21030, AT5G21090, AT5G21950, AT5G22180, AT5G22270, AT5G22320, AT5G22450, AT5G22480, AT5G22490, AT5G22530, AT5G22545, AT5G22580, AT5G22680, AT5G22690, AT5G22780, AT5G22788, AT5G22860, AT5G22920, AT5G22930, AT5G22990, AT5G23110,
AT5G23160, AT5G23170, AT5G23330, AT5G23340, AT5G23510, AT5G23520, AT5G23900, AT5G23903, AT5G23970, AT5G23989, AT5G24040, AT5G24080, AT5G24100, AT5G24165, AT5G24170, AT5G24240, AT5G24250, AT5G24260, AT5G24320, AT5G24355, AT5G24430, AT5G24610, AT5G24650, AT5G24940, AT5G25040,
AT5G25050, AT5G25080, AT5G25170, AT5G25260, AT5G25270, AT5G25290, AT5G25320, AT5G25340, AT5G25420, AT5G25422, AT5G25440, AT5G25450, AT5G25470, AT5G25580, AT5G25585, AT5G25790, AT5G25820, AT5G25860, AT5G25930, AT5G25970, AT5G26050, AT5G26114, AT5G26180, AT5G26300, AT5G26630,
AT5G26690, AT5G26717, AT5G26749, AT5G26760, AT5G26830, AT5G27010, AT5G27020, AT5G27400, AT5G27410, AT5G27760, AT5G27890, AT5G28288, AT5G28295, AT5G28320, AT5G28610, AT5G28630, AT5G28660, AT5G28690, AT5G28830, AT5G29210, AT5G29231, AT5G32450, AT5G34829, AT5G35320, AT5G35450,
AT5G35560, AT5G35735, AT5G35940, AT5G35950, AT5G35960, AT5G36925, AT5G36930, AT5G37000, AT5G37010, AT5G37030, AT5G37040, AT5G37230, AT5G37250, AT5G37420, AT5G37450, AT5G37474, AT5G37480, AT5G37485, AT5G37490, AT5G37667, AT5G37670, AT5G37730, AT5G37970, AT5G38160, AT5G38210,
AT5G38212, AT5G38240, AT5G38250, AT5G38270, AT5G38340, AT5G38440, AT5G38600, AT5G38670, AT5G38810, AT5G38900, AT5G38905, AT5G38910, AT5G38980, AT5G38990, AT5G39020, AT5G39200, AT5G39350, AT5G39365, AT5G39370, AT5G39390, AT5G39430, AT5G39450, AT5G39490, AT5G39580, AT5G39581,
AT5G39770, AT5G39865, AT5G39870, AT5G39880, AT5G39920, AT5G39960, AT5G40300, AT5G40410, AT5G40540, AT5G40590, AT5G40595, AT5G40690, AT5G40810, AT5G40960, AT5G40970, AT5G40980, AT5G40981, AT5G41071, AT5G41100, AT5G41140, AT5G41170, AT5G41250, AT5G41580, AT5G41630, AT5G41640,
AT5G41670, AT5G41675, AT5G41680, AT5G41685, AT5G41740, AT5G41750, AT5G41774, AT5G41780, AT5G41850, AT5G41920, AT5G41940, AT5G41950, AT5G42010, AT5G42053, AT5G42325, AT5G42330, AT5G42420, AT5G42430, AT5G42440, AT5G42670, AT5G42700, AT5G42830, AT5G42880, AT5G42905, AT5G42930,
AT5G42950, AT5G43030, AT5G43100, AT5G43211, AT5G43450, AT5G43460, AT5G43725, AT5G43755, AT5G43770, AT5G43950, AT5G43960, AT5G44010, AT5G44065, AT5G44090, AT5G44230, AT5G44290, AT5G44300, AT5G44306, AT5G44350, AT5G44380, AT5G44390, AT5G44400, AT5G44440, AT5G44470, AT5G44490,
AT5G44550, AT5G44575, AT5G44585, AT5G44590, AT5G44600, AT5G44660, AT5G44680, AT5G44910, AT5G44920, AT5G44960, AT5G44970, AT5G44973, AT5G44990, AT5G45000, AT5G45020, AT5G45113, AT5G45190, AT5G45210, AT5G45240, AT5G45280, AT5G45310, AT5G45540, AT5G45660, AT5G45740, AT5G45745,
AT5G45780, AT5G45910, AT5G45920, AT5G46020, AT5G46025, AT5G46080, AT5G46115, AT5G46130, AT5G46260, AT5G46490, AT5G46510, AT5G46871, AT5G46910, AT5G46915, AT5G46920, AT5G46930, AT5G46950, AT5G47150, AT5G47229, AT5G47306, AT5G47310, AT5G47360, AT5G47380, AT5G47420, AT5G47590,
AT5G47600, AT5G47635, AT5G47700, AT5G47710, AT5G47730, AT5G47740, AT5G47860, AT5G47950, AT5G47970, AT5G48130, AT5G48490, AT5G48540, AT5G48605, AT5G48640, AT5G48650, AT5G48657, AT5G48680, AT5G48690, AT5G48730, AT5G48770, AT5G48780, AT5G49000, AT5G49060, AT5G49280, AT5G49448,
AT5G49470, AT5G49525, AT5G49555, AT5G49760, AT5G49780, AT5G49900, AT5G49920, AT5G49950, AT5G50010, AT5G50011, AT5G50012, AT5G50136, AT5G50140, AT5G50220, AT5G50740, AT5G50760, AT5G51180, AT5G51190, AT5G51270, AT5G51280, AT5G51300, AT5G51340, AT5G51380, AT5G51400, AT5G51410,
AT5G51590, AT5G51620, AT5G51730, AT5G51800, AT5G51880, AT5G51900, AT5G51910, AT5G52140, AT5G52270, AT5G52370, AT5G52495, AT5G52500, AT5G52530, AT5G52650, AT5G52660, AT5G52670, AT5G52720, AT5G52750, AT5G52760, AT5G52800, AT5G52810, AT5G52815, AT5G52820, AT5G52850, AT5G52950,
AT5G52960, AT5G52965, AT5G52970, AT5G53030, AT5G53050, AT5G53080, AT5G53110, AT5G53320, AT5G53330, AT5G53420, AT5G53486, AT5G53490, AT5G53710, AT5G53720, AT5G53940, AT5G54100, AT5G54145, AT5G54170, AT5G54210, AT5G54370, AT5G54480, AT5G54620, AT5G54720, AT5G54790, AT5G54820,
AT5G54850, AT5G54855, AT5G54860, AT5G55045, AT5G55055, AT5G55056, AT5G55060, AT5G55100, AT5G55131, AT5G55132, AT5G55320, AT5G55350, AT5G55440, AT5G55450, AT5G55460, AT5G55550, AT5G55600, AT5G55610, AT5G55860, AT5G56075, AT5G56220, AT5G56452, AT5G56570, AT5G56590, AT5G56610,
AT5G56730, AT5G56770, AT5G56900, AT5G56910, AT5G56960, AT5G56980, AT5G57000, AT5G57200, AT5G57230, AT5G57370, AT5G57500, AT5G57535, AT5G57570, AT5G57700, AT5G57747, AT5G57750, AT5G57760, AT5G57820, AT5G57960, AT5G58090, AT5G58100, AT5G58410, AT5G58570, AT5G58575, AT5G58660,
AT5G58720, AT5G58750, AT5G58784, AT5G58787, AT5G59060, AT5G59070, AT5G59105, AT5G59130, AT5G59140, AT5G59190, AT5G59260, AT5G59270, AT5G59330, AT5G59410, AT5G59450, AT5G59540, AT5G59600, AT5G59650, AT5G59662, AT5G59670, AT5G59680, AT5G59930, AT5G59945, AT5G59960, AT5G59990,
AT5G60000, AT5G60010, AT5G60022, AT5G60190, AT5G60250, AT5G60270, AT5G60310, AT5G60320, AT5G60530, AT5G60580, AT5G60610, AT5G60615, AT5G60720, AT5G60750, AT5G61170, AT5G61390, AT5G61400, AT5G61510, AT5G61540, AT5G61560, AT5G61710, AT5G61835, AT5G61910, AT5G61920, AT5G62130,
AT5G62150, AT5G62260, AT5G62370, AT5G62420, AT5G62440, AT5G62460, AT5G62560, AT5G62570, AT5G62580, AT5G62650, AT5G62710, AT5G62770, AT5G62780, AT5G62830, AT5G63080, AT5G63085, AT5G63145, AT5G63150, AT5G63168, AT5G63195, AT5G63200, AT5G63290, AT5G63300, AT5G63340, AT5G63490,
AT5G63500, AT5G63690, AT5G63700, AT5G63900, AT5G63930, AT5G64160, AT5G64190, AT5G64380, AT5G64420, AT5G64490, AT5G64500, AT5G64540, AT5G64541, AT5G64710, AT5G64780, AT5G64790, AT5G64830, AT5G64870, AT5G65166, AT5G65180, AT5G65260, AT5G65290, AT5G65440, AT5G65480, AT5G65490,
AT5G65495, AT5G65500, AT5G65600, AT5G65687, AT5G65820, AT5G65920, AT5G65950, AT5G65990, AT5G66000, AT5G66010, AT5G66060, AT5G66211, AT5G66330, AT5G66340, AT5G66370, AT5G66390, AT5G66480, AT5G66490, AT5G66540, AT5G66600, AT5G66675, AT5G66790, AT5G66817, AT5G66890, AT5G66900,
AT5G66910, AT5G66930, AT5G67010, AT5G67020, AT5G67170, AT5G67340, AT5G67410, AT5G67411, AT5G67630, AT5MAT, ATAF2, ATAUX2-11, ATB' DELTA, ATB' GAMMA, ATCHX8, ATCTH, ATDAD1, ATECP31, ATG18G, ATG2, ATG6, ATG8G, ATGA2OX1, ATGSTF13, ATH1,
ATH13, ATH9, ATHAL3B, ATHM2, ATI2, AtIPCS2, ATJ6, ATL15, ATL2, ATL3, ATL4H, ATL6, ATMND1, ATMPK13, ATMYC1, ATP3, ATPMEPCRC, AtPOT1b, ATPUP13, ATR2, ATRER1A, ATRZ-1A, AtS40-3, ATSAC1B, ATSIK,
ATSTE14B, ATSYTF, ATX1, ATXR6, ATXRCC1, ATYKT62, AUG1, AZG1, B73, BAG2, BAG4, BAK1, BAM4, BAM7, BAP2, BARD1, BBX32, BCS1, BFN1, BG1, BGAL12, BGAL17, BGAL4, BGL2, BGLU27,
BGLU32, BGLU36, bHLH071, BHLH100, bHLH104, bHLH39, BHLH92, BIA1, BIK1, BLH2, BLH5, BON1, BOP2, BPC3, BPEp, BRI1, BRIZ1, BRK1, BSK11, BSK3, BSK4, BSK8, BSL1, BSM, BST1,
BTI3, BUB3.1, BXL3, bZIP1, BZIP17, bZIP2, BZIP24, BZIP60, bZIP70, CA2, CAD1, CAF1a, CAF1b, CAM2, CAM3, CAM9, Cand1, Cand6, Cand7, CARA, CARB, CAT8, CAX11, CAX4, CAX5,
CAX7, CB5-A, CB5-C, CB5-E, CBL1, CBL3, CBL6, CBL7, CBP60G, CCC1, CCOAMT, CCP3, CCR1, CCR4, CCX4, CDC48, CDKB2;1, CDPK6, CDPK9, CDT1A, CEF, CEL3, CEN2, CENP-C, CER7,
CERK1, CES101, CESA5, CHB3, CHC1, CHI, ChiC, CHR17, CHR34, CHX16, CHX23, CHX26, CHX27, chx28, CHX9, CHY1, CID10, CID5, CINV1, CINV2, CIPK20, CIPK21, CIPK22, CIPK8, CK1,
CKI1, ckl12, CKL2, CKL6, CKX1, CKX4, CKX5, CLE1, CLE17, CLE19, CLE43, CLE44, CLE6, CLPB4, CLPP5, CLPR1, CLT1, CLV1, CM2, CML37, CMPG1, CMPG2, CNBT1, CNGC10, CNGC11,
CNGC15, CNGC16, CNGC17, CNGC3, CNGC6, CNGC8, CNI1, CNX5, CNX7, COBL1, COBL5, COBL7, COBL8, COG0212, COP8, COR314-TM2, COX19-2, CP1, CP12-1, CPC, CPFTSY, cpHsc70-2, CPK21, CPK22, CPK27,
CPK28, CPK31, CPK33, CPK7, CPK9, CPR5, CPSF73-II, cPT1, CRB, CRCK1, CRCK2, CRCK3, CRF2, CRF6, CRK10, CRK11, CRK13, CRK14, CRK15, CRK18, CRK19, CRK2, CRK20, CRK23, CRK24,
CRK26, CRK27, CRK28, CRK3, CRK31, CRK32, CRK36, CRK37, CRK38, CRK41, CRK5, CRK6, CRK8, CRL1, CRR22, CRR4, CRR6, CS26, CSD2, CSLB01, CSLD2, CSLD6, CSLG2, CSN5A, CSN6B,
CST, CTEXP, CTF2A, CTL2, CUL3, CW9, CWINV2, CWINV5, cwINV6, CXXS1, CYC3B, CYCA2;3, CYCB2;2, CYCB2;4, CYCD2;1, CYCP4;1, CYCP4;3, CYCT1;3, CYP59, CYP702A3, CYP702A8, CYP704A1, CYP705A12, CYP705A19, CYP705A20,
CYP705A21, CYP705A22, CYP705A23, CYP705A33, CYP705A4, CYP705A6, CYP705A8, CYP705A9, CYP706A1, CYP706A2, CYP706A3, CYP709B1, CYP712A2, CYP715A1, CYP71A21, CYP71A22, CYP71A25, CYP71B21, CYP71B24, CYP71B26, CYP71B3, CYP71B36, CYP71B6, CYP71B7, CYP71B8,
CYP721A1, CYP72A8, CYP76C2, CYP76C7, CYP77A4, CYP77A6, CYP78A8, CYP79B3, CYP79C2, CYP81D1, CYP81D3, CYP81D5, CYP81D7, CYP81D8, CYP81F2, CYP81K1, CYP82C3, CYP82C4, CYP83B1, CYP86C3, CYP89A5, CYP96A13, CYP96A15, CYS1, CYSB,
CYSC1, CZF1, DABB1, DAF1, DAN1, DAR3, DAR6, DAR7, DBP1, DCAF1, DCI1, DCL1, DCL2, DDB1A, DDI1, DEG12, DEG15, DEK1, DEL3, delta-ADR, DER2.1, DGAT3, DGD1, DGK4, DGK6,
DGK7, DGS1, DHAR3, DHDPS1, DIC3, DIN2, DIN9, DIP2, DIS1, DL1, DL1B, DL1C, DL3, DLAH, DME, DMP1, DMP7, DOF2, DOT4, DPA4, DPB, DPL1, DRB3, DRB5, DREB19,
DREB1A, DREB2A, DREB2C, DRIP1, DRP5A, DRT101, DRT112, DSS1(V), DTA4, DTX1, DTX35, DUF4, DUF6, DUF8, DUO1, DUR, DUR3, DUT1, DWF5, DYT1, DYW1, EBF1, EBF2, ECIP1, ECR1,
ECT3, EDA1, EDA10, EDA16, EDA18, EDA3, EDA32, EDA36, EDA39, EDA6, EDE1, EDL1, EDL3, EDS5, EER4, EFR, EGY1, EIF2, EIF3B-2, EIF3G2, EIF4B1, eIF6A, eIFiso4G1, ELF4, ELF4-L1,
ELF4-L4, ELF5A-3, ELF7, EM1, EMB1006, emb1211, EMB1290, EMB1303, emb1579, EMB1687, emb1974, emb2004, EMB2083, emb2170, emb2204, EMB2219, EMB2279, emb2411, EMB2421, EMB2453, EMB2719, emb2738, emb2739, EMB2744, emb2746,
EMB2757, EMB2758, EMB2766, EMB2769, EMB2788, EMB2813, EMB2816, EMB3011, EMB3123, EMB3137, EMB3147, EML1, ENDO4, ENGase85A, ENODL15, ENODL16, ENODL22, ENODL5, ENODL6, ENODL8, ENODL9, ENP, EP1, EP3, EPC1,
EPF1, EPS1, ERCC1, ERD14, ERD3, ERD5, ERF13, ERF14, ERF15, ERF2, ERF5, ERF53, ERF6, ERF9, ERO1, ERS, ERS2, ESE1, ESP, ESP4, ETFQO, ETG1, ETL1, EX1, EXL6,
EXLA3, EXO70A3, EXO70B1, EXO70B2, EXO70C2, EXO70D2, EXO70E2, EXO70F1, EXO70H1, EXO70H2, EXO70H4, EXO70H7, EXPA1, EXPA21, EXPA23, EXPB1, EXPB6, EXT-like, FAB1D, FAD5, FAH1, FAP1, FaTA, FBA1, FBH1,
FBW2, FC2, FCLY, FdC1, FDM1, FDM3, FER1, FER4, FEY, FH19, FH4, Fh5, FH8, FHA2, FHIT, FIM1, FIO1, FIP37, FKBP15-1, FKBP15-2, FKD1, FKF1, FLA17, FLD, FLK,
FLOT1, FLS1, FLS3, FMN/FHY, FOA1, FPS1, FPS2, FQR1, FRA1, FRK1, FRL1, FRO3, FRS2, FRS4, FRU, FRUCT5, FTA, ftsh7, FUR1, FUS3, FUT6, FUT8, G18F, G3Pp3, G6PD4,
GA2, GA20OX3, GA20OX5, GA2OX4, GAD, GalAK, GAMMA CA2, GAMMA CAL1, GAMMA-H2AX, GAPC1, GASA1, GASA4, GATA1, GATA13, GATA14, GATA15, GATA16, GATA27, GATA3, GATA6, GATA9, GATL2, GAUT14, GAUT6, GAUT7,
GCP4, GCR1, GCT, GDC1, GDI, GDU5, GER1, GER2, GFAT, GG1, GGH2, GGPS4, GGT1, GH3.3, GH9A3, GH9B1, GH9B10, GH9B16, GH9B17, GH9B6, GHR1, GIF3, GK-1, GL3, GLB3,
GLIP3, GLIP4, GLIP5, GLN1;5, GLOX1, GLR1.3, GLR1.4, GLR2.3, GLR2.5, GLR2.8, GLR3.3, GLX2-4, GOS11, GPAT6, GPAT9, GPCR, GPP1, GPX1, GPX4, GPX8, GR-RBP3, GR-RBP5, GR1, GRF5, GRF6,
GRF7, GRF8, GRH1, GRP17, GRP19, GRP2, GRP23, GRP2B, GRP5, GRX480, GRXC2, GSA1, GSA2, GSL12, GSO2, GSTF3, GSTF6, GSTF7, GSTT3, GSTU10, GSTU15, GSTU28, GSTU3, GSTU8, GSTZ1,
GT2, GTE3, GTE4, GTF2H2, GulLO2, GUT1, GUT2, HA11, HA4, HA7, HAB2, HAC2, HAC4, HAE, HAG2, HAI1, HAI2, HAOX1, HAP13, HAP6, HAP8, HAT14, HAT22, HB-2, HB1,
HB17, HB18, HB21, HB24, HB26, HB4, HBP5, HBT, HCA2, HCC1, HDG1, HDK, HEB2, HEMA2, HEMA3, HEME1, HEME2, HEMG2, HHP1, HHP2, HHP3, HINT4, HIP1, HIT1, HKT1,
HLECRK, HLL, HMA5, HMGB2, HMGB4, HMGB5, HMT-1, HO2, HO4, HOS10, HOS3-1, HR3, HRB1, Hrd1A, HRS1, HSF A4A, HSFA9, HSK, HSL1, HSP23.6-MITO, Hsp70-2, Hsp70b, HSP93-III, HVA22A, HVA22C,
HVA22D, HVA22F, HVA22J, HY2, IAA1, IAA13, IAA14, IAA16, IAA2, IAA34, IAA7, IAGLU, IBM1, ICE1, IDA, IDL1, IDL3, IGMT1, IGMT2, IGMT4, IIL1, IKU2, ILL2, ILL3, ILR2,
IMD2, IMK2, INT3, INT4, iPGAM1, iPGAM2, IPK2a, IPP2, IPT5, IPT9, IQD18, iqd21, IQD24, IQD27, IRT1, IRX1, IRX15-L, ISU1, IWS1, J3, JASON, JAX1, JAZ4, JAZ6, JKD,
KAI2, KAN3, KCS14, KCS15, KCS17, KCS7, KDR, KDTA, KEA4, KEA6, KEU, KICP-02, Kin3, KINESIN-12B, KING1, KIPK, KNATM, KT1, KU70, KU80, KUP6, KUP7, LAC13, LAC14, LAC17,
LAC5, LAC6, LACS4, LAG13, LAP6, LARP6a, LAZ5, LBD1, LBD15, LBD19, LBD22, LBD26, LBD35, LCB1, LCR12, LCR29, LCR36, LCR39, LCR44, LCR46, LCR59, LCR6, LCR60, LCR61, LCR63,
LCR76, LCR82, LCR83, LCV2, LCV3, LD, LDOX, LEA14, LECRKA4.1, LECRKA4.3, LETM2, LHCA2, LHCB6, LHT7, LIL3:1, LIN2, LOB, LOG3, LOG4, LOG5, LOH1, LOJ, LOL1, LOL2, LON3,
LOV1, LOX1, LOX3, LOX6, LPA1, LPA3, LPP2, LPPepsilon1, LPPepsilon2, LSF1, LSH4, LSM6B, LTP12, LTPG1, LUH, LUL3, LUL4, LUT1, LUT2, LYK4, LYK5, LYM1, LYM2, MAB1, MAF5,
MAKR2, MAMI, MAP1B, MAP2A, MAP65-1, MAP70-2, MAP70-4, MAPKKK13, MAPKKK14, MAPKKK20, MAPKKK9, MAPR3, MBD4, MC1, MC2, MC3, MC7, MC8, MC9, MCA2, MED10A, MEE11, MEE23, MEE25, MEE3,
MEE32, MEE38, MEE39, MEE4, MEE40, MEE5, MEE50, MEE56, MEF14, MEF3, MEI1, MEK1, MEKK3, MES13, MES14, MES15, MES4, MES6, MGT5, MGT7, MGT9, MIF3, MIPS1, MIR157d, MIR158a,
MIR158b, MIR166b, MIR166c, MIR166e, MIR167b, MIR168a, MIR168b, MIR169h, MIR169n, MIR319a, MIR395c, MIR397a, MIR398a, MIR399c, MIR416, MIR771, MIR777, MIR778, MIR780, MIR827, MIR828, MIR829, MIR834, MIR840, MIR842,
MIR845a, MIR851, MIR864, MIR868, MIR870, MIS12, MKK2, MKK4, MKS1, MLO1, MLO10, MLO12, MLO15, MLO2, MLO3, MLO6, MLP328, MLP43, MMD1, mMDH1, MO1, MOB1-like, MPB2C, MPK11, MPK12,
MPK15, MPK17, MPK2, MPK3, MPK4, MPK5, MPK6, MRPL11, MS2, MS5, MSI2, MSRA5, MSRB8, MSS1, MTHFR1, mtHsc70-1, MTHSC70-2, MTK, MTM2, MTP11, MTPA1, MTPA2, MUB2, MUR3, MUR4,
MVD1, MYA1, MYA2, MYB1, MYB10, MYB107, MYB119, MYB12, MYB16, MYB17, MYB2, MYB40, MYB41, MYB49, MYB50, MYB77, MYB9, MYC3, NAC006, NAC014, NAC016, NAC017, NAC032, NAC036, NAC044,
NAC052, NAC061, NAC074, NAC085, NAC090, NAC094, NAC101, NAC102, NAC6, NACA5, NAD-ME1, NADP-ME4, NAGS1, NAK, NAKR1, NANA, NAP1;4, NAPRT2, NAR1, NAXT1, NCS1, NDA1, NDA2, NDB1, NDB4,
NDL2, NDPK2, NDT2, NEK1, NEK4, NEK5, Nek7, NET1D, NF-YA6, NF-YB1, NF-YB2, NF-YB5, NF-YC1, NF-YC6, NFU2, NFXL1, NGA1, NHD2, NHL12, NHL25, NHL8, NHX5, NHX8, NiaP, NIH,
NIMIN-3, NIP1;2, NIP3;1, NIP4;2, NodGS, NP1, nPAP, NPC1, NPC2, NPC4, NPL41, NPR1, NPR3, NPR4, NPY3, NPY5, NRAMP5, NRB4, NRP1, NRP2, NRPB1, NRPB10, NRPB11, NRPB12, NRPB2,
NRPB8A, NRPB9B, NRPD4, NRPD7, NRT2.7, NS1, NSL1, NSN1, NSP2, NSP4, NTMC2T4, NTMC2T6.1, NTRC, NTT1, NUC-L2, NUDT10, NUDT2, NUDT5, NUDT6, NUDT7, NUDX15, NUDX23, NYE1, OASA1, OASA2,
OASC, OBE1, OCT6, OEP6, OFP10, OFP16, OFP4, OFP8, OGG1, OLEO2, OPT1, OPT4, ORC3, ORP3C, OTP80, OTP86, OTP87, OVA5, OWL1, P1R1, P5CS2, PA200, PAA2, PAB2, PAH1,
PAL2, PANC, PANK1, PANK2, PAO1, PAP1, PAP13, PAP14, PAP8, PAP9, PAPS2, PARG2, PAT1, PBCP, PBL1, PBS2, PC-MYB1, PCB2, PCS2, PDAT, PDE312, PDE320, PDF1.4, PDIL1-2, PDIL1-3,
PDIL1-5, PDIL1-6, PDIL5-2, PDK1, PDLP4, PDX2, pEARLI4, PEN2, PEN3, PEPKR1, PEPR1, PEPR2, PER4, PERK10, PERK11, PERK9, PES2, PEX11A, PEX11D, PFI, PFK3, PGDH, PGIP1, PGIP2, PGL34,
PGLP2, PGR3, PGR5-LIKE A, PGSIP2, PH1, PHB3, PHB4, PHB7, PHOS34, Phox4, PHR1, PHS1, PHT1;9, PHT3;1, PHT3;2, PHT4;3, PHYE, PIFI, PIN1, PIN7, PIP5K3, PIRL2, PLA-I{beta]2, PLA2A, PLC5,
PLC9, PLDBETA1, PLDBETA2, PLDEPSILON, PLDGAMMA1, PLDGAMMA3, PLL2, PLL3, PLL4, PM-ANT, PMAT1, PMEI5, PMI15, PMP22, PNP-A, PnsB4, PnsL1, PnsL2, PnsL4, POLA2, Pol{lambda}, POP1, PP2-A2, PP2-A3, PP2-A5,
PP2-A6, PP2-A8, PP2-B1, PP2-B5, PP2-B6, PP2C5, PP5.2, PPa2, PPa3, PPa6, PPC1, PPD5, PPI2, PPX2, PR1, PR4, PRA1.G1, PRA1.G2, PRA7, PRD3, PRE5, PRF4, PRK3, PRL, PRMT6,
PROPEP1, PROPEP3, PROT2, PRP4, PRP40A, PRPL28, PRS2, PRXIIF, PS1, PSAD-1, PSAD-2, PSBQ-2, PSBR, PSD1, PSD2, PSF1, PSK1, PSK3, PSK6, PSKR1, PSKR2, PSRP3/1, PSY1, PSY1R, PTAC12,
PTAC15, PTAC18, PTAC9, PTEN1, PTI1-4, PUB12, PUB14, PUB18, PUB23, PUB25, PUB29, PUB43, PUB54, PUB8, PUM13, PUM14, PUM19, PUM2, PUM23, PUM25, PUM6, PUMP1, PUP14, PUP16, PUP18,
PUP19, PUP7, PUP8, PUR5, PUX2, PWP2, PXY, PYD2, PYK10, PYL10, PYL3, PYRB, QS, QSOX1, QUA3, QWRF3, QWRF7, QWRF9, RAB8C, RABA1c, RABA1d, RABA1e, RABA2D, RABA4a, RABA5d,
RABG3d, RABH1c, RABH1d, RAD23C, RAD51, RAD51B, RAD51C, RALFL14, RALFL18, RALFL19, RALFL21, RALFL22, RALFL32, RANBP1, RAP2.7, RAPTOR2, RARE1, RAV2, RAX2, RBK1, RBL1, RBL14, RBL6, RBOHD, RCD1,
RCF3, RCI3, RDR1, RDUF2, RECA1, RECA2, REF4, REM22, RER1, RFI2, RFNR2, RGF2, RGF7, RGLG2, RGLG4, RGP3, RGS1, RGTB2, RGXT2, RHA1B, RHD3, RHD4, RHM1, RHS12, RHS19,
RHS8, RIC1, RIC10, RIC7, RIN13, RIN3, RIN4, RING, RIP3, RK1, RK2, RK3, RKD3, RKD4, RKD5, RKF3, RKP, RLK1, RLP1, RLP11, RLP13, RLP15, RLP2, RLP20, RLP21,
RLP22, RLP26, RLP28, RLP30, RLP32, RLP33, RLP34, RLP35, RLP36, RLP37, RLP38, RLP4, RLP40, RLP43, RLP46, RLP50, RLP52, RLP7, RNR1, RNS2, ROC5, ROP1, ROP9, ROPGEF1, ROPGEF11,
ROPGEF4, ROPGEF6, ROPGEF9, RPA, RPA70D, RPB5E, RPF3, RPK1, RPL10B, RPL12-C, RPL24A, RPL4, RPM1, RPN12a, RPN1A, RPP27, RPS14, RPS15, rps15ab, rps15ae, RPS2, RPS4, RPT2, RPT2a, RR10,
RR20, RRA3, RRP41, RRP45a, RRS1, RSY3, RTFL11, RTFL7, RTL1, RTL2, RTL3, RTNLB3, RUG1, S1P, S6K2, SAC3B, SAE2, SAG101, SAG13, SAG20, SAG24, SAL2, SAMC1, SAP10, SAP5,
SAUL1, SAUR21, SAUR26, SAUR29, SAY1, SBT3.12, SBT3.3, SBT3.5, SBT4.13, SC3, SCAR2, SCAR4, SCE1, SCL13, SCL3, SCL33, SCPL12, SCPL15, SCPL19, scpl26, SCPL27, scpl33, scpl35, scpl37, SCPL43,
scpl46, SCY1, SD1-13, SD1-29, SD2-5, SDH1-1, SDH1-2, SDH2-3, SDH7, SDR2, SDR3, SEC, SEC14, SEC15A, SEC5A, SECA2, SEF, SEN2, SEP1, SERAT2;1, SERK5, SETH3, SETH5, SEU, SEX4,
SGP2, SGT, SGT1A, SHA, SHOC1, SHT, SIB2, SIEL, SIGA, SIGE, SIP1A, SIP2, SIZ1, SK13, SK14, SK19, SK32, SK5, SKIP1, sks4, SKS6, sks8, sks9, SLAH2, SLAH3,
SLK2, SLP1, SLY2, smB, SmD3, SMP1, SNAP33, SNC1, SNM1, SNOR37-2, SNRK2.3, SNRK2.5, SNX2b, SOBER1, SOBIR1, SOFL1, SOG1, SON1, SOS2, SOT18, SP1L3, SP1L4, SPHK2, SPI, SPK1,
SPL, SPL1, SPL12, SPL14, SPP, SPP1, SPP2, SPPA, SPT1, SPT42, SQD1, SR1, SR34, SR34b, SRF2, SRF3, SRF8, SRO1, SRS, SRS2, SRS4, SRS6, SRT1, SS3, SSP,
SSP4, STN7, STP1, STP4, STRS2, STT3A, SULTR1;3, SULTR3;5, SUMO1, SUMO5, SURF1, SUVH3, SUVH4, SUVR1, SUVR2, SVL5, SVR3, SWI3A, SWI3C, SWP, SYN2, SYP111, SYP112, SYP121, SYP122,
SYP123, SYP23, SYP52, SYP73, SYP81, SZF1, TAF4B, TAF7, TAF8, TAG1, TAO1, TAP46, TAS3, TAT3, TBL1, TBL11, TBL15, TBL2, TBL21, TBL28, TBL30, TBL33, TBL42, TBL45, TBP1,
TCP11, TCP20, TCP3, TDR1, TEJ, TES, TET13, TET5, TFIIS, TFL1, TGA9, TGG1, TGG3, THH1, THO7, THX, TI1, TI2, TIF3H1, TIM13, TIM17-1, TIM23-3, TLP1, TLP9, TMKL1,
TMN1, TOC1, TOC34, Toc90, TOM22-I, TOM22-V, TOP1BETA, TOP3A, TOZ, TPI, TPP, TPPC, TPPG, TPR10, TPR12, TPR13, TPR15, TPR16, TPR2, TPR6, TPR7, TPS4, TPX2, TRB3, TRFL8,
TRI, TRM11, TRM18, TRM25, TRM27, TRM3, TRM82, TRX-M4, TRX2, TRY, TT10, TT12, TT2, TTA1, TTL3, TTL4, TUA4, TUB2, TUB5, TUBG1, U11/U12-31K, U2.2, U2.5, U2B'', U3D,
U4.2, U6-26, UAP56a, UBA 2, UBA2A, UBC1, UBC25, UBC32, UBC33, UBC34, UBC6, UBC9, UBP11, UBP16, UBP1B, UBP24, UBQ1, UBQ11, UCC2, UCH3, UCL1, UCNL, UCP3, UGT71C5, UGT71D1,
UGT73B2, UGT73B5, UGT73D1, UGT75B1, UGT76E12, UKL2, ULP1A, UMAMIT15, UMAMIT21, UMAMIT27, UMAMIT37, UNE14, UNE17, UNE2, UPF3, UPL1, UPL7, UPS1, UPS3, URE, UREG, UTR3, UVH3, UVI4, UVR8,
UXS5, UXS6, VAD1, VAMP711, VAMP721, VAMP723, VAMP725, VAP27-1, VAT1, VCL1, VDAC4, VFB1, VFB2, VGDH2, VHA-E3, VIK, VIM2, VLN4, VMA10, VPS26A, VPS37-1, VPS45, VPS46.2, VPS54, VRN5,
VSP1, VSR3, VSR5, VSR6, VTC5, VTE5, WAK2, WAK5, WAKL10, WAKL2, WAKL4, WAKL5, WAKL6, WAVH2, WDR5b, WIH1, WNK2, WOX4, WRKY14, WRKY15, WRKY17, WRKY25, WRKY26, WRKY27, WRKY29,
WRKY30, WRKY33, WRKY35, WRKY40, WRKY41, WRKY42, WRKY47, WRKY48, WRKY50, WRKY53, WRKY55, WRKY57, WRKY60, WRKY61, WRKY72, WRKY8, WVD2, XBAT34, XF1, XGD1, XIH, XIK, XLG2, XRI1, XRN4,
XTH12, XTH13, XTH18, XTH2, XTH32, XTH8, XXT4, Y14, YAO, YDA, YLMG1-1, YLS8, YSL3, YSL4, YSL5, YUC4, YUC8, YUC9, ZAC, ZAR1, ZAT11, ZAT7, ZEU1, ZF2, ZFHD1,
ZFP8, ZIP2, ZIP4, ZIP9, ZPR1, ZPR4

Regulon: WRKY18 binding targets
Family: WRKY
Product: WRKY DNA-binding protein 18
GEO sample: GSM1925690
